Organism: Homo sapiens
Source: ChEA3 tissue library, fibroblast
Content: genes co-expressed with the factor in samples of this tissue

Co-expressed genes (300):
RP1-292L20.2, RP11-32B5.5, TOMM22P3, MRPS5P4, AC072052.7, RP11-552J9.12, PAICSP3, DPPA2P1, MED14P1, RP4-809F4.1, RP11-120I21.3, RP11-331H2.4, CCDC196, AC097721.1, SAXO1, AC007279.2, EIF4A1P3, RAD1P1, MTND4P15, RP11-125A15.3, GRAMD4P8, SLC25A6P4, AC002984.2, RP11-12D5.3, RP11-147I11.1,
AC006195.2, HMGN2P20, XXBAC-B444P24.10, LDHAL6B, AHCYP3, RP11-96J19.1, TSEN15P2, RP3-522P13.2, RP1-232L22__B.1, RP4-593M8.1, RP11-325O24.1, RP11-479A21.1, HTR3E, RPEP3, TOMM20P2, RP11-46H11.2, UBE2CP1, CTD-2014N11.2, KRT8P4, RP11-272L13.4, RP4-562J12.1, RPS4Y2, CTD-2611O12.6, RP11-31K23.1, CAP2P1,
OR2A7, ERMAP, RPL18AP2, ARSL, RP11-192C21.3, SUMO1P3, FBXL9P, AC004069.1, RP11-316E14.2, DTX2P1, FTCDNL1, PDLIM1P1, MTCYBP32, EI24P4, CH17-262O2.1, UBE2FP3, LVRN, ZNF250, RP11-1378G18.1, HSPE1P25, RP11-810O3.2, MRPS21P3, KIAA0825, RP11-94P14.1, ABCA1,
RPL7P39, LAMTOR5P1, ZSWIM3, UBE2NL, NDUFB10P1, OR1F1, DDC, BTF3P8, KCNA3, EBF4, PPIAL4F, RPL26P9, ELF1, CFAP53, LLNLF-173C4.1, RP11-505K9.4, SERPINB1, SNX19P2, DNAJC28, HNRNPA1P55, RP3-340B19.5, ZNF404, PEX12P1, RP11-277J24.1, RP4-597J3.1,
CPA3, RP11-232L2.1, HSFY3P, RP11-364P2.2, RP11-146F11.2, TUBBP8, RP11-59K5.1, CTC-507E2.2, CASP5, RP11-552E4.2, RPL36AP53, C22orf15, LAPTM4BP2, ZNF10, RPL7AP33, CAPS2, LCA5, ATP5F1AP1, RPL5P6, AC104057.1, RP11-575C1.1, PCDHB3, ANKRD30A, RP11-494K3.2, RP11-106D4.3,
SLC9A5, SLC7A4, LYPLA2P2, NAPSA, RP11-165N19.2, CTC-444N24.9, HNRNPA1P21, FAHD2P1, CYP24A1, AC090453.1, RNF170, LBX2, AC114755.7, AC112198.1, UQCRC2P1, RP3-405J10.2, RPL7P31, FGF7P1, RPLP1P6, PRM3, GPATCH1, PTGES3P4, REM2, CTD-2509G16.1, LIPI,
ASCC1, TMEM67, RP13-128O4.3, RP11-77K12.5, TRAPPC2P2, CTSLP4, RP11-382J24.2, GAPDHP24, FERMT3, OBSCN-AS1, PPP4R4, RP11-254A17.1, RP11-49I11.2, ATOSA, RPL3P9, WFDC12, FGF7, SFTPD, CYRIA, ZNF438, ZRSR2P1, RP11-1149M3.2, ANKRD20A1, CAMKK2, RP11-235D19.4,
BTF3P12, USP54, CDC27P2, EIF1P4, RPL7P50, CTC-232P5.4, RANP4, PEX12, CASP1P2, LDB2, SPATA46, PFN1P11, FAM27B, AC254944.1, RP11-132J14.3, ALG1L8P, TSEN2P1, CTC-278L1.1, RP11-612J15.3, RPL31P2, RUNX1T1, BRD7P4, RPSAP66, RPS5P7, AC105402.2,
RP11-63P12.2, OR4F13P, CTSLP6, RPL30P13, RPL23AP58, SLC5A1, AZIN2, FTLP1, UFL1, RP11-429A20.2, RPL7P57, CTD-2593A12.3, RP3-418A9.3, RDM1, RP11-713C19.2, RPS23P2, RP1-209B5.2, MFHAS1, TUBBP10, RP11-365D23.2, ARF4P4, HNRNPDLP2, RP11-507K13.6, RP11-57G10.1, SUCLA2P1,
RP11-552E4.5, SRSF6, AC013429.4, RC3H1, BMS1P13, BRD7P5, FDPSP6, RNASE4, RP11-64K7.1, HSPD1P11, RFESDP1, RP11-1018J11.1, GYPB, RPL23AP16, SCGB3A1, RP11-93I21.2, RP11-11C20.1, AC093716.1, NPM1P6, RP11-727A23.1, RP11-481A20.10, ZBTB33, RPL3P12, RP11-33I11.3, DPY19L4,
RP11-584P21.4, PDE5A, NDUFAF4P3, CTSLP1, LAMTOR3P2, AC006077.4, AC066615.1, IFI16, AC004987.9, PSMC1P9, RARS2, INSR, RP11-248J23.5, ATP5F1AP10, CFAP65, GAPDHP74, WFDC13, ZNF235, AP000436.4, RP11-313M3.1, AC083863.5, RP4-734P14.4, RP1-263J7.2, CCR7, AC009474.1,
SLC30A7, CENPCP1, AQP11, AL672296.1, OSTCP4, ZNF780B, RP11-27I1.6, RPL23AP38, LSM3P5, NPIPB9, TIMCCP1, EFNA4, RP11-438L7.3, RP11-552J9.9, CAMKK1, SPDYE18, EPN3, RP11-12A2.1, C16orf46, MSH3, ARSLP1, RPL3P10, RPL7P33, IFT52, OR7A19P

Transcription factor: CDX1 (caudal type homeobox 1)
